# Gsx2 (GS homeobox 2)

Organism: Mus musculus
Source: DoRothEA, low-confidence levels D and E
Confidence scale: A (highest, curated) to E (lowest, predicted from motifs or co-expression)

Confidence E, positive mode of regulation (417):
1700066M21Rik, 1700102P08Rik, 4930453N24Rik, 4930550C14Rik, 9130008F23Rik, Aasdh, Aasdhppt, Abhd3, Abtb3, Acot10, Acot9, Adgrv1, Ahdc1, Alg8, Alkbh5, Anapc1, Anapc4, Ank3, Ankrd17, Anks1, Apbb3, Arhgef12, Armc8, Armcx6, Atp11b,
Axdnd1, B4galnt2, B4galt3, Baz2b, Bcar3, Bmx, Brf1, Cacnb2, Calcr, Camk1g, Capza2, Card10, Ccdc14, Ccdc27, Ccnb2, Ccpg1, Cd4, Cdc25b, Cdh26, Cdk8, Cep126, Cep290, Cep295, Cep85l, Cfap44,
Cga, Chd9, Chst8, Clcf1, Cnot3, Cnr1, Cntn5, Cog3, Cog5, Col14a1, Col18a1, Commd5, Coq10b, Cox7b2, Cpeb4, Cpn1, Cpne1, Cripto, Crppa, Cryzl1, Csn3, Ctss, Cxadr, Cxcl9, D130043K22Rik,
Dapl1, Dbx1, Dcaf5, Dct, Ddx20, Dennd1a, Depdc1a, Dgcr8, Dlc1, Dmd, Dnajb14, Dnajb4, Dnajc1, Dnajc2, Dnd1, Dsg1a, Dsg1b, Dsg1c, Dsg3, Dst, Dusp7, Dzip3, Ebpl, Eda, Eef1akmt1,
Eef2, Efcab6, Eif3e, Elmo1, Elmod1, Elp4, Emc1, Ermard, Ermardl2, Esco2, Fabp7, Fam169a, Fam53b, Fance, Fbxl13, Fetub, Fgl1, Fgr, Flg, Fndc3a, Fscn1, Fut1, Fxr1, G6pc2, Gadl1,
Galnt14, Gar1, Gatad1, Gfral, Gigyf2, Gjd2, Glb1l3, Glis2, Gmpr2, Gpatch2l, Gpd2, Gpr39, Gpx8, Gria4, Grm4, Gspt2, Gtf3c2, Hdac1, Hdac9, Hesx1, Hnf1b, Hook1, Hoxc12, Hpdl, Hrh1,
Hsd17b11, Il11ra1, Il11ra2, Il1f10, Inpp1, Ints3, Irag1, Irx5, Itgam, Itgb1bp2, Jhy, Kansl1l, Kars1, Kctd20, Kdm1b, Kif2a, Klhl12, Klhl9, Krt6a, Krt6b, Krtap1-5, Lama1, Lancl3, Lmo3, Lrig3,
Lrriq3, Ltv1, Lztfl1, Macroh2a2, Maea, Man2b2, Manea, Map3k7, Mapk3, Mapre2, Marchf9, Mast4, Mat2b, Mbtps2, Mcm3ap, Mdga2, Med14, Med6, Mid1, Mms22l, Mobp, Mok, Mospd2, Mrgpra1, Mrgpra2a,
Mrgpra2b, Mrgpra3, Mrgpra4, Mrgpra6, Mrgpra9, Mrgprb1, Mrgprb2, Mrgprb3, Mrgprb4, Mrgprb5, Mrgprb8, Mrgprd, Mrgprx1, Mrgprx2, Ms4a14, Mtdh, Mthfr, Mtmr4, Mybpc1, Mycbp2, Myf6, Mylk, Myo1h, Naa60, Nav3,
Nbeal1, Nedd4l, Nedd8, Nexn, Nfkbiz, Nipa2, Nme9, Nmu, Nopchap1, Npepps, Nrcam, Nrep, Nt5c1b, Ocln, Or4a47, Or4k1, Or5l13, Or5l14, Or6c3, Or7g16, Or7g20, Or7g27, Or7g28, Or7g29, Oscar,
Otogl, Pank2, Parp12, Parpbp, Pcbd1, Pcsk5, Pcyox1l, Pdc, Pdhx, Pdia3, Pgk1, Phf20l1, Phlpp1, Pierce2, Pigb, Pkm, Plagl1, Plce1, Plekha5, Plekhh3, Plxdc2, Pnn, Pou2f1, Ppp1r3a, Ppp1r9a,
Prmt8, Prr5, Psmg1, Psmg4, Pthlh, Ptpra, Pxdc1, Pyroxd2, Raet1d, Raet1e, Rap1b, Rbbp8, Rc3h2, Rgcc, Rgs17, Rgs2, Rgs4, Rims1, Rims2, Rnase12, Rnf125, Rrh, Rsl24d1, S100a4, Saraf,
Sdc2, Sec23a, Sel1l3, Sema3d, Serf1, Serinc1, Serpina5, Serpinb3a, Serpinb3b, Serpinb3c, Serpinb3d, Serpinb9, Serpinb9b, Serpinb9c, Serpinb9d, Serpinb9e, Serpinb9f, Serpinb9g, Serpinb9h, Serpinc1, Serping1, Sfxn1, Sh3d19, Shkbp1, Shld1,
Shox2, Shroom3, Sipa1l1, Sirt2, Slc12a6, Slc27a3, Slc35b4, Slc35c1, Slc38a10, Slc4a1ap, Slc4a4, Slc6a4, Slc9b2, Smarce1, Smc6, Smg6, Sntg1, Snx30, Sorbs2, Sp8, Spata13, Spen, Spic, Spry1, Sptlc2,
Srbd1, St3gal4, Stam, Stox2, Stra8, Strip1, Stt3a, Sult1c1, Sytl5, Taar9, Tac1, Tacc2, Taf11, Taf1a, Tagln2, Tanc1, Tas2r138, Tbc1d20, Tbc1d32, Tbck, Tenm2, Tes, Tfdp2, Tinag, Tirap,
Tmco1, Tmem106a, Tmem232, Tmem247, Tmem267, Tmem62, Tmprss3, Tmtc1, Tnrc6c, Togaram2, Tpbg, Trip11, Trpc6, Trps1, Ttn, U2af1, Ubap2l, Ubr2, Ubr3, Ugt1a1, Usp45, Usp54, Utrn, Vangl2, Veph1,
Vezt, Vil1, Wdr47, Xrn2, Yap1, Ythdc1, Zar1l, Zc3h13, Zfand5, Zfp213, Zfp365, Zfp511, Zfp608, Zfp638, Zfp65, Zfr2, Zhx3
